Organism: Caenorhabditis elegans
Source: WormEnrichr library GO Molecular Function AutoRIF
Set type: genes linked to the term through PubMed papers that mention both

Genes (140):
lrk-1, gbas-1, gpa-13, max-2, let-502, lin-17, chw-1, odr-3, ran-2, gar-3, ser-7, pdr-1, ced-12, arx-3, pkc-1, wsp-1, ric-19, glo-3, fem-2, cam-1, nca-2, dma-1, chk-2, mrck-1, eat-3,
vps-35, daf-16, rei-1, lin-3, rab-10, arl-8, gsa-1, glr-1, egl-1, ced-2, ced-10, vang-1, plx-1, gap-1, F46C5.9, xpa-1, rheb-1, eat-17, fbf-1, cnt-2, unc-79, rga-2, amx-2, lgg-2, let-60,
drn-1, sbp-1, daf-18, cdc-42, rho-1, unc-40, aex-3, vab-1, unc-43, bas-1, abl-1, sqst-1, snx-1, C56E6.2, ced-9, eef-1A.2, unc-5, mig-2, rbg-3, hgrs-1, gap-3, bris-1, nop-1, abi-1, unc-119,
fzo-1, slo-1, dop-3, pak-1, epac-1, ced-5, ndx-1, vps-34, unc-64, mcu-1, lst-4, mpz-1, egl-6, gbf-1, rab-6.2, ndk-1, unc-77, rhgf-2, pkc-3, mod-5, pvf-1, lin-45, ced-1, goa-1, ser-4,
mel-11, tph-1, daf-2, grk-2, rab-5, tbc-2, gem-1, irk-1, unc-31, rme-8, rab-3, unc-6, sli-1, lgg-1, ndx-2, nmy-2, dyn-1, ndx-4, smp-1, lig-4, ain-1, mpk-1, osg-1, gap-2, hal-3,
cat-4, tbc-8, rin-1, unc-116, ina-1, arx-5, let-23, arf-1, egl-30, clk-2, pro-2, lin-18, mel-26, lin-10, unc-73

Gene list: GTPase activity (GO:0003924)
